gga-miR-1684a-3p
Gallus gallus, miRDB v6.0

Method: targets predicted by MirTarget, scored from 50 to 100; a score above 80 is most likely real

Predicted targets, score 80 to 90 (22):
ANKRD9L, CLASP1, DCXR, GALNT7, HS3ST3B1L, KCNG4, MEA1, MPP4, PARP1, PDE6C, PTN, RAB3B, S1PR3, STS, STYX, TLE4, TNC, TNFRSF19, UBE2R2L, UBL3, ZMIZ1, ZNF384

Predicted targets, score 90 to 100 (7):
SATB1 MKX USP42 GORASP2 DMD CDK6 ATOSA

Transcript models since retired from RefSeq, score 80 or more (32):
- XM_003641328
- XM_004938428
- XM_015274066
- XM_015274067
- XM_015274086
- XM_015276775
- XM_015279340
- XM_015288288
- XM_015288290
- XM_015288991
- XM_015288992
- XM_015290007
- XM_015290008
- XM_015290009
- XM_015290011
- XM_015290012
- XM_015290013
- XM_015290014
- XM_015290015
- XM_015290016
- XM_015290017
- XM_015290018
- XM_015290021
- XM_015290022
- XM_015291223
- XM_015291898
- XM_015291899
- XM_015291900
- XM_015291901
- XM_015291902
- XM_015295253
- XM_418926
